RXRA (retinoid X receptor alpha) (part 4 of 8)
Homo sapiens, UniBind robust binding sites

Method: ChIP-seq peaks with a well-placed motif match, within 1000 bases of a transcription start site; from most of the collection's experiments

Genes with a site, most supported first, continued:
AC025280.2, KIAA0513, ENSG00000289551, CLMB, RNU1-103P, ZCCHC14-DT, CA5A, BANP, ENSG00000224888, APRT, CBFA2T3, ACSF3, LOC128462377, AC092120.1, ENSG00000287351, VPS9D1, ZNF276, FANCA, TUBB3, AC092143.2, DEF8, CENPBD1P, AFG3L1P, PRPF8, SMG6,
SGSM2, METTL16, ASPA, SPATA22, TRPV3, CTNS, SHPK, ENSG00000262304, ZZEF1, CYB5D2, MYBBP1A, AC118754.2, MED11, AC091153.4, GLTPD2, ENSG00000280254, KIF1C, INCA1, ZNF232-AS1, ZNF232, DHX33, ENSG00000262099, DERL2, MIS12, TXNDC17,
KIAA0753, ENSG00000215067, RNASEK, RNASEK-C17orf49, BACC1, BCL6B, ASGR1, GABARAP, ENSG00000279641, KCTD11, NLGN2, TNFSF13, AC016876.3, EIF4A1, ENSG00000264772, SAT2, ENSG00000288748, ENSG00000288929, ENSG00000279174, PFAS, RPL26, ENSG00000263809, ENSG00000288750, USP43, AC118755.2,
ZNF18, ENSG00000289910, MGC12916, PMP22, TTC19, ZSWIM7, MIR1288, ENSG00000225442, PLD6, FLCN, ENSG00000264187, ENSG00000280198, ALKBH5, MIEF2, SMCR8, TOP3A, EVPLL, TVP23B, SACK1G, AC124066.1, MAPK7, MFAP4, SLC47A1, USP22, DHRS7B,
TMEM97, AC015917.2, SUPT6H, SDF2, RAB34, AC010761.5, FLOT2, AC024267.6, PIPOX, AC104564.4, AC023389.1, CPD, AC005562.1, ENSG00000248121, ENSG00000290395, EVI2B, MIR365BHG, ENSG00000277511, ENSG00000265293, ZNF207, MIR632, CCT6B, ZNF830, RAD51D, ENSG00000289211,
TAF15, AC015849.2, ENSG00000275688, CCL15, DHRS11, AATF, SYNRG, AC243585.2, MRPL45, SOCS7, ARHGAP23, LOC101929494, CACNB1, MED1, STARD3, PGAP3, GSDMB, LRRC3C, AC090844.2, CASC3, RAPGEFL1, CCR7, KRT10-AS1, KRT36, EIF1,
FKBP10, KLHL11, CNP, NKIRAS2, C17orf113, STAT3, EZH1, WNK4, AOC4P, LINC00671, G6PC1, VAT1, LINC00910, ENSG00000237888, G6PC3, HROB, TMUB2, ASB16-AS1, ATXN7L3-AS1, FZD2, DBF4B, KIF18B, ENSG00000267334, ARHGAP27, MAPT,
KANSL1, GOSR2, ENSG00000261886, ENSG00000262633, ENSG00000262879, EFCAB13, KPNB1, KPNB1-DT, CDK5RAP3, COPZ2, MIR152, AC004477.3, TTLL6, CALCOCO2, PHB1, AC006487.2, SLC35B1, AC015795.1, FAM117A, KAT7, PDK2, COL1A1, MRPL27, EME1, AC021491.4,
LUC7L3, COX11, STXBP4, DGKE, C17orf67, AC007114.2, ENSG00000280028, VEZF1, ENSG00000280233, DYNLL2, ENSG00000290039, RAD51C, TEX14, IGBP1C, VMP1, PTRH2, ENSG00000280852, LOC100996660, AC025048.7, BCAS3, LINC02875, INTS2, MED13, ENSG00000289293, CD79B,
ENSG00000285947, ICAM2, MILR1, AMZ2P1, CEP112, BPTF, C17orf58, ENSG00000237854, LOC124904048, ENSG00000291214, AC005332.4, ENSG00000290793, AC007780.1, WIPI1, PRKAR1A, FAM20A, LINC01483, ENSG00000227036, CPSF4L, TTYH2, MGC16275, ATP5PD, KCTD2, ENSG00000265342, MIR3678,
LLGL2, UNK, MIR4738, UNC13D, CDK3, AC015802.5, AC015802.1, LOC122455342, LOC105274304, MIR636, AC111182.2, TK1, AFMID, ENSG00000283914, ENSG00000289922, C1QTNF1, CBX8, CBX4, LOC124904072, GAA, EIF4A3, ENSG00000279259, ENDOV, RNF213-AS1, AC120024.1,
TEPSIN, NDUFAF8, RENO1, FAAP100, GCGR, ASPSCR1, LRRC45, CENPX, AC129510.1, MIR6787, AC132872.1, LINC01970, SECTM1, HEXD, OGFOD3, WDR45B, ENSG00000279613, METRNL, YES1, AP000894.4, ENSG00000266575, NDC80, METTL4, SMCHD1, EMILIN2,
ENSG00000289061, MIR4317, LOC124904242, RAB12, ANKRD12, NDUFV2-AS1, TWSG1, TWSG1-DT, AP001033.3, PPP4R1, VAPA, AC006238.1, ENSG00000266955, TUBB6, PTPN2, LDLRAD4-AS3, AP006261.1, MIB1, ENSG00000265758, ENSG00000289624, RBBP8, AC090912.1, MIR4741, AC011731.1, ANKRD29,
TTC39C-AS1, DSG2, TTR, LOC112268208, ASXL3, ENSG00000267642, ENSG00000289867, AC015967.1, ZSCAN30, ZNF271P, AC011815.1, RPRD1A, TPGS2, KIAA1328, SETBP1, SLC14A2, SIGLEC15, PIAS2, KATNAL2, CTIF, RPL17-C18orf32, RPL17, SNORD58B, ENSG00000266997, CFAP53,
CXXC1, POLI, ENSG00000277324, LOC105372126, ONECUT2, FECH, ENSG00000252284, MALT1, MALT1-AS1, BCL2, DSEL, DSEL-AS1, TMX3, LINC01909, ENSG00000278971, CYB5A, AC090398.2, ENSG00000264116, ENSG00000266256, ZNF236-DT, MBP, BSG, MED16, RNU6-9, WDR18,
ENSG00000290166, ENSG00000267736, MIDN, ENSG00000279488, PLK5, AC027307.1, CSNK1G2, SF3A2, GADD45B, SLC39A3, ENSG00000267001, GNA15-DT, SMIM24, ZBTB7A, SIRT6, ANKRD24, STAP2, UBXN6, SEMA6B, TIPE1, AC005594.1, FEM1A, AC005523.1, ENSG00000290068, PLIN3,
SAFB2, SAFB, RPL36, HSD11B1L, MICOS13, ENSG00000289543, FUT6, FUT5, RFX2-AS1, CLPP, AC011491.3, CRB3, ARHGEF18, ENSG00000267952, STXBP2, AC008763.1, TRAPPC5, AC010336.2, CERS4, ENSG00000267986, ZNF561, ZNF561-AS1, C3P1, AC020931.1, PPAN,
PPAN-P2RY11, EIF3G, DNMT1, MIR4322, LDLR, SPC24, TMEM205, EPOR, PRKCSH, ODAD3, ELOF1, ZNF441, ZNF491, AC008543.5, ZNF69, ZNF763, ZNF433-AS1, ZNF844, ZNF136, ZNF799, ENSG00000268744, ZNF443, ENSG00000268870, ZNF709, ENSG00000269755,
ENSG00000196826, ZNF564, WDR83OS, ENSG00000269590, DHPS, ENSG00000285589, HOOK2, AC018761.3, ENSG00000267598, C19orf53, AC008686.1, ENSG00000267582, DCAF15, PALM3, SMIM46, LOC124904642, GIPC1, AKAP8, AC005785.1, PGLYRP2, CYP4F3, CYP4F12, TPM4, KLF2-DT, EPS15L1,
ENSG00000289330, C19orf44, CALR3, SMIM7, ENSG00000268790, HAUS8, USE1, NR2F6, ANKLE1, DDA1, RPL18A, ENSG00000273654, ENSG00000269145, IFI30, MIR3189, LRRC25, FKBP8, ZNF101, ZNF708, PLEKHF1, SLC7A9, GPATCH1, AC008738.6, CEBPA, CEBPA-DT,
AC008738.2, LSM14A, LINC02965, ZNF30, ENSG00000270876, HPN, GAPDHS, HAUS5, HAUS5-DT, IGFLR1, PRODH2, TYROBP, SYNE4, AC092295.1, ZNF260, ZNF461, ZNF585A, ZNF875, ZNF527, ZNF570, ZNF569, ZNF573, ENSG00000267422, C19orf33, CATSPERG,
GGN, TSLIG3C, SARS2, MRPS12, FBXO17, AC010605.1, PLEKHG2, DYRK1B, ENSG00000187534, ZNF780B, ZNF780A, AC005614.1, ENSG00000269749, MIR641, PRX, SERTAD1, AC010271.2, EGLN2, CYP2T1P, TGFB1, CD79A, POU2F2, ENSG00000254887, ENSG00000268643, CEACAM1,
ZNF428, PLAUR, AC006213.2, ENSG00000267191, ZNF234, ENSG00000289428, ENSG00000288773, NECTIN2, APOC2, CLPTM1, PPP1R37, POLR1G, FOSB, EML2, EML2-AS1, PPP5C, ENSG00000279161, DACT3, AC008635.1, NPAS1, CCDC9, AC008532.1, NAPA, BICRA, BICRA-AS2,
ENSG00000278999, SULT2A1, ODAD1, SEC1P, PPP1R15A, GYS1, RUVBL2, TEAD2, FLT3LG, ENSG00000273189, BCL2L12, IRF3, MED25, PTOV1, PTOV1-AS1, NR1H2, ZNF175, ZNF614, ZNF432, AC011468.5, ZNF808, ZNF320, ZNF331, OSCAR, PRPF31,
TFPT, CNOT3, MBOAT7, TSEN34, RPS9, ENSG00000249189, PTPRH, HSPBP1, ISOC2, SSC5D, LINC01864, ZNF17, ZNF211, ZNF551, ENSG00000269026, ZNF776, ENSG00000268750, ZNF417, ENSG00000269476, ZNF256, A1BG, ENSG00000252211, ENSG00000267858, SH3YL1, TMEM18,
TMEM18-DT, ADI1, LOC124907725, RPS7, LOC124907726, COLEC11, CMPK2, RNF144A, ID2, ENSG00000242136, IAH1, TAF1B, LOC101929691, PDIA6, ENSG00000230952, GREB1, LPIN1, TRIB2, AC009486.1, AC009486.2, NBAS, KCNS3, WDR35, WDR35-DT, AC010872.2,
WDCP, TP53I3, NCOA1, CENPO, PTRHD1, ENSG00000289567, ENSG00000187536, RAB10, ENSG00000286707, SLC5A6, ATRAID, PPM1G, IFT172, ZNF512, ENSG00000259080, NLRC4, YIPF4, PRKD3, PRKD3-DT, CDC42EP3, ENSG00000271443, GALM, DHX57, MORN2, EML4-AS1,
HAAO, ENSG00000288886, AC010883.3, PREPL, CAMKMT, SRBD1, PRKCE, EPAS1, CRIPT, PIGF, ENSG00000239332, MCFD2, AC093732.1, AC073283.1, EPCAM, ENSG00000234690, MSH6, LOC105374593, PSME4, AC092839.2, RPS27A, CLHC1, PRORSD1P, CCDC88A, ENSG00000213486,
FAM161A, ENSG00000289247, CCT4, COMMD1, MDH1, WDPCP, UGP2, ENSG00000289943, ENSG00000226756, SERTAD2, SLC1A4, ACTR2, ENSG00000273763, C1D, PPP3R1-AS1, AC017083.1, APLF, FBXO48, AC092431.1, TGFA, ENSG00000235035, AC007881.2, DYSF, RAB11FIP5, AC010913.1,
SMYD5, TPRKB, DGUOK, TET3, AC073046.1, INO80B, INO80B-WBP1, MOGS, AC005041.5, MRPL53, AUP1, HTRA2, LOXL3, TACR1-AS1, ENSG00000186854, LINC01964, RNF181, ENSG00000288858, C2orf68, RNU1-38P, ATOH8, FABP1, ENSG00000288734, RPIA, ZNF514,
ZNF2, ENSG00000289685, ZNF892, ENSG00000289370, AC012307.1, NEURL3, ARID5A, CNNM3, ENSG00000289135, ACTR1B, TBC1D8-AS1, IL36R, AC108868.1, RANBP2, SH3RF3, MERTK, FBLN7, LOC124907871, MIR1302-3, ENSG00000287165, WASH2P, SLC35F5, DDX18, CCDC93, ENSG00000279227,
INSIG2, TMEM177, TSN, BIN1, MAP3K2, MAP3K2-DT, AC010976.1, SMPD4, MZT2B, SMPD4BP, MZT2A, CCDC74A, LYPD1, RAB3GAP1, MCM6, SPOPL, ENSG00000228043, KYNU, QTMAN, ZEB2, ACVR2A, LYPD6, RIF1, NR4A2, ACVR1C,
ACVR1, UPP2, PSMD14, PSMD14-DT, ENSG00000230918, TTC21B, DHRS9, METTL5, LINC01124, ERICH2, ENSG00000234350, LOC105373742, ENSG00000232788, MAP3K20, SP3, OLA1, CIRSR, SCRN3, WIPF1, LNPK, LINC01117, IFT70B, RBM45, CHROMR, PJVK,
ENSG00000234663, MIR4437, ENSG00000289389, ITGAV, AKAP19, HIBCH, STAT1, MYO1B, MYO1B-AS1, NABP1, SLC39A10, DNAH7, STK17B, SPATS2L, KCTD18, Metazoa_SRP, NOP58, AC064836.3, NBEAL1, CYP20A1, ENSG00000289294, ENSG00000227946, INO80D, METTL21A, AC083900.1,
IDH1-AS1, CPS1, IKZF2, AC079610.1, ENSG00000237525, LINC00607, XRCC5, LINC01963, RPL37A, RPL37A-DT, AC021016.3, VIL1, RNF25, STK36, MIR375, CFAP65-AS1, GLB1L, TUBA4B, AC114803.1, FARSB, DOCK10, AGFG1, MIR5703, SLC19A3, DAW1,
ENSG00000183514, ENSG00000290097, SP110, PSMD1, PTMA, MIR1244-1, EFHD1, GIGYF2, INPP5D, DGKD, SH3BP4, AGAP1-IT1, RAB17, RAB17-DT, GPR35, AGXT, MTERF4, ENSG00000289253, FARP2, ATG4B, NEU4, ENSG00000233806, ENSG00000289556, NSFL1C, PDYN-AS1,
ENSG00000289955, ATRN, CENPB, SLC23A2, SHLD1, TRMT6, MCM8, ENSG00000286235, HSPBAP1P1, TMX4, ENSG00000229766, SLX4IP, PET117, DZANK1, POLR3F, LOC284788, LOC105372564, LINC00656, NXT1, NAPB, ENSG00000279322, ABHD12, GINS1, HM13, ID1,
BCL2L1, XKR7, TM9SF4, KIF3B, ENSG00000287850, ENSG00000286311, BPIFB2, E2F1, XPOTP1, CDC42P1, PIGU, ACSS2, EDEM2, MMP24OS, UQCC1, GDF5, CEP250, CPNE1, RBM12, LOC124904972, AL035420.3, EPB41L1, TGIF2-RAB5IF, RAB5IF, NDRG3,
SAMHD1, RBL1, AL136172.1, MROH8, CTNNBL1, TOP1, ENSG00000215467, MYBL2, HNF4A, SYS1, SYS1-DBNDD2, RNU6ATAC38P, TNNC2, SNX21, ACOT8, ZSWIM3, TP53RK, ENSG00000271784, LOC100131496, LOC101927377, ENSG00000289329, ZMYND8, ARFGEF2, CSE1L, CSE1L-DT,
ENSG00000277830, KCNB1, LINC01273, MOCS3, PFDN4, CASS4, PCK1, ENSG00000215440, NELFCD, ENSG00000285091, ATP5F1E, ENSG00000289837, ENSG00000289236, PSMA7, LAMA5-AS1, ENSG00000275437, SLCO4A1, AL357033.1, SLCO4A1-AS1, ENSG00000225978, HAR1B, ENSG00000274915, RTEL1-TNFRSF6B, RTEL1, ZNF512B,
AL355803.1, OPRL1, NRIP1, AJ009632.2, MIR155, TIAM1, IFNAR2, IFNAR2-IL10RB, DNAJC28, GART, SON, ATP5PO, LOC124905013, RNU6-992P, ENSG00000230212, DOP1B, ENSG00000223741, HLCS-AS1, AP001432.1, ETS2, ENSG00000288266, HMGN1, MIR6508, MX2, LINC00112,
LINC00479, UMODL1, ABCG1, RNA5SP492, CSTB, TMEM97P1, PFKL, TRPM2, LRRC3, LRRC3-DT, ENSG00000274225, ENSG00000289857, ENSG00000289009, COL18A1-AS2, MIR6815, ENSG00000288885, PCBP3, FTCD, HDHD5, HDHD5-AS1, ADA2, SLC25A18, LINC00528, MICAL3, USP18,
AC004471.1, DGCR2, ESS2, COMT, TANGO2, DGCR8, MED15, SERPIND1, LZTR1, AC002470.1, LOC107985532, TOP3B, CABIN1, ENSG00000215464, SPECC1L, SPECC1L-ADORA2A, ADORA2A, UPB1, ADORA2A-AS1, PITPNB, TTC28-AS1, ENSG00000277460, MIR3199-2, CCDC117, ZNRF3-AS1,
THOC5, ZMAT5, UQCR10, LOC105372988, LIF, LIF-AS2, TBC1D10A, LOC105372990, SEC14L4, OSBP2, SELENOM, RNU6-1128P, ENSG00000236054, HMOX1, MCM5, APOL6, MYH9-DT, IFT27, TMPRSS6, C1QTNF6, CARD10, CDC42EP1, PDXP-DT, PDXP, GCAT,
MIR658, POLR2F-AS1, ENSG00000228620, ENSG00000286144, DDX17, CBY1, FAM227A, TOMM22, ENSG00000228274, JOSD1, GTPBP1, AL021707.3, AL021707.5, APOBEC3C, ENSG00000284554, ENSG00000261202, SGSM3, MCHR1, ST13, XPNPEP3, RBX1, MIR1281, ZC3H7B, CCDC134, CENPM,
SMDT1, TCF20, ENSG00000182057, LOC101927344, ARFGAP3, TSPO, RTL6, PRR5-ARHGAP8, NUP50, NUP50-DT, KIAA0930, AL008718.2, FBLN1, ENSG00000197182, TTC38, CERK, HDAC10, TYMP, TRNT1, SETMAR, ENSG00000227110, RAD18, THUMPD3-AS1, CAMK1, CIDEC,
HRH1, TSEN2, ENSG00000228242, ENSG00000290044, AC087591.1, ENSG00000249786, KAT2B, UBE2E2, UBE2E2-DT, UBE2E1, ENSG00000223791, THRB, ENSG00000228791, ENSG00000271943, ENSG00000272282, GPD1L, CMTM7, ACVR2B, ACVR2B-AS1, ZNF621, TRAK1, NKTR, CCDC13, CYP8B1, TCAIM,
AC104187.1, ZNF852, LARS2, LZTFL1, AC099782.2, ENSG00000288717, CCRL2, CCR5AS, ENSG00000288718, CCDC12, MAP4, ZNF589, CCDC51, TMA7, TREX1, UQCRC1, IMPDH2, AC137630.3, LAMB2, USP4, AMT, RNF123, MST1, INKA1, UBA7,
SLC38A3, LINC03143, TMEM115, HEMK1, CISH, DCAF1, ENSG00000242849, PPM1M, GLT8D1, ITIH3, TKT, WNT5A, WNT5A-AS1, SPATA12, APPL1, HESX1, KCTD6, AC116036.2, FAM107A, FHIT, PSMD6, PRICKLE2-AS3, MAGI1, AC114401.1, EIF4E3,
LINC00870, FAM86DP, LINC02018, ENSG00000239445, ADGRG7, NXPE3, NFKBIZ, RDUR, ENSG00000241754, CBLB, ENSG00000288848, CD47, NECTIN3, PHLDB2, SLC9C1, ARHGAP31-AS1, TMEM39A, ADPRH, ENSG00000272967, AC126182.3, SLC49A4, SEC22A, KALRN, ENSG00000244286, ITGB5,
ZNF148, ENSG00000289324, LINC02614, FAM86JP, AC092903.2, SLC41A3, ALDH1L1, ALDH1L1-AS2, UROC1, CHST13, ENSG00000280053, PLXNA1, ABTB1, ISY1, ISY1-RAB43, ENSG00000288996, TMCC1-DT, PIK3R4, NUDT16L2P, NUDT16, TOPBP1, ENSG00000291042, TF, ENSG00000240006, AMOTL2,
ANAPC13, CEP63, ENSG00000288700, STAG1-DT, AC117383.1, ZBTB38, XRN1, CHST2, RPS17P10, DIPK2A, TM4SF1, TM4SF1-AS1, RNF13, TSC22D2, SELENOT, GPR171, MBNL1-AS1, ENSG00000290079, GMPS, RNA5SP146, C3orf80, IL12A-AS1, KPNA4, KRT8P12, PPM1L,
ENSG00000260572, NMD3, PDCD10, MECOM, ACTRT3, AC078802.1, MYNN, GPR160, AC061708.1, AC007953.1, TTC14, TTC14-DT, DNAJC19, SOX2-OT, ATP11B, EIF2B5, ENSG00000272721, DVL3, FAM131A, ENSG00000289500, EPHB3, MAGEF1, LOC107986163, VPS8, EHHADH,
MIR5588, MAP3K13, ETV5, AHSG, HRG, KNG1, BCL6, AC092941.2, AC092941.1, TPRG1, ENSG00000234076, MB21D2, ENSG00000229155, CPN2, TMEM44, ENSG00000229334, LSG1, LOC124909475, TNK2, RNU7-18P, LINC00885, ENSG00000289219, UBXN7, ENSG00000232065, PIGX,
CEP19, SENP5, ENSG00000289446, MELTF, DLG1, AC128709.1, BDH1, RPL35A, ENSG00000248564, PIGG, ENSG00000289983, TMEM175, GAK, IDUA, SLC26A1, ENSG00000273179, NOP14, GRK4, TMEM128, ENSG00000289032, BLOC1S4, TADA2B, CFAP184, ENSG00000245468, MIR4274,
LINC02517, FAM86KP, LOC105369250, ENSG00000289865, RAB28, FBXL5, ZBED11, ENSG00000288606, STIM2-AS1, RELL1, TBC1D1, KLF3, ENSG00000231160, RNA5SP158, FAM114A1, MIR574, WDR19, ENSG00000249207, UBE2K, N4BP2, LIMCH1, GUF1, NIPAL1, CNGA1, SLAIN2,
DANCR, LOC107986281, MIR4449, CLOCK, ENSG00000272969, ENSG00000289393, IGFBP7, AC111197.1, CENPC, UGT2B10, ENSG00000248547, UGT2A3, ENSG00000251685, LOC642474, UGT2A3P7, SULT1B1, SLC4A4, BTC, NAAA, FAM47E-STBD1, STBD1, ENSG00000289515, CNOT6L, BMP2K, BMP2K-DT,
CFAP299, HNRNPDL, ARHGAP24, PTPN13, ENSG00000284968, PKD2, RPL31P24, HERC6, TIGD2, AC019131.1, METAP1, LAMTOR3, DNAJB14, PPP3CA-DT, ENSG00000248161, AF213884.3, TET2, ENSG00000248778, PAPSS1, SEC24B, SEC24B-AS1, MCUB, CFI, ENSG00000285330, LOC105377366,
FAM241A, TIFA, SNHG8, SNORA24, SEC24D, BBS12, ENSG00000224786, SPRY1, ANKRD50, PLK4, PGRMC2, LOC101927259, ENSG00000286320, ENSG00000290022, IL15, ENSG00000245112, ZNF827, LSM6, SLC10A7, FHIP1A, FHIP1A-DT, ENSG00000288637, ENSG00000250771, FGA, FGG,
NAF1, RNY4P17, HPF1, NEIL3, WWC2, WWC2-AS2, TRAPPC11, RWDD4, ENSG00000249096, ENSG00000271538, AC084871.1, PDLIM3, TLR3, FAM149A, ENSG00000249539, ENSG00000288549, ENSG00000279450, ANKRD33B, RPS23P5, ENSG00000286970, ENSG00000272057, BASP1, BASP1-AS1, ENSG00000248693, MTMR12,
LOC124900637, LOC124900957, SKP2, LMBRD2, SLC1A3, NIPBL, NIPBL-DT, GDNF, ENSG00000248587, LIFR, LIFR-AS1, RICTOR, PRKAA1, ENSG00000288911, RPL37, OXCT1, SELENOP, AC008875.3, ENSG00000286656, ENSG00000289206, ENSG00000251131, ANXA2R, ANXA2R-AS1, C5orf34, AC114956.1,
PELO, ITGA1, MCIDAS, ENSG00000248727, LOC101928505, PDE4D-AS1, SREK1IP1, CWC27, ADAMTS6, ERBIN, MAST4, TILRLS, ENSG00000248884, AC093523.1, SLC30A5, OCLN, ENSG00000249085, BTF3, ENSG00000272525, ENC1, FAM169A, ENSG00000289639, AC116337.4, GCNT4, ANKRD31,
HMGCR, AC008897.2, IQGAP2, AGGF1, ENSG00000285000, LHFPL2, BHMT, LOC124901013, MTX3, AC026726.1, RPS23, XRCC4, TMEM167A, RASA1, CCNH, ENSG00000289462, MIR2277, ENSG00000287180, ARSK, SKIC3, AC008840.1, GGCTP1, AC008592.2, RIOK2, AC008883.3,
NUDT12, FER, PJA2, DCP2, TRIM36, PGGT1B, AC008494.3, ATG12, AP3S1, LOX, SNX2, CEP120, GRAMD2B, MARCHF3, C5orf63, ENSG00000279446, PRRC1, SLC12A2, SLC12A2-DT, HINT1, LYRM7, AC063976.1, SLC22A5, MIR3936HG, RNA5SP192,
LEAP2, AFF4, AFF4-DT, ENSG00000280104, TCF7, SMAD5, ENSG00000275646, PKD2L2, ENSG00000250159, UBE2D2, LOC124900193, ENSG00000254363, CYSTM1, AC008438.2, ANKHD1, ANKHD1-EIF4EBP3, MIR6831, ENSG00000283155, ENSG00000228737, FGF1, SH3RF2, GRXCR2, GRPEL2, ENSG00000285736, ENSG00000286331,
GM2A, HAVCR2, MED7, LINC02202, AC091820.2, LINC01366, SH3PXD2B, ENSG00000253445, DUSP1, ENSG00000289170, ENSG00000270243, BOD1, LINC01484, LINC01485, CEP192P1, AC139493.2, KIAA1191, NOP16, HIGD2A, CLTB, FAF2, CDHR2, FGFR4, RGS14, DBN1,
ENSG00000279821, TMED9, NHP2, ENSG00000289726, CBY3, SQSTM1, RNF130, AC008443.4, FOXC1, LINC01600, LINC02521, MIR4645, BPHL, TGILR, RPS25P7, AL138831.2, ENSG00000288904, ECI2-DT, CDYL, CDYL-AS1, PPP1R3G, AL139095.5, RIOK1, CAGE1, DSP-AS1,
ENSG00000285219, TFAP2A-AS2, ENSG00000290062, LOC101928253, AL008729.2, GFOD1, RANBP9, ENSG00000289863, NUP153, ENSG00000272269, KIF13A, LNC-LBCS, ENSG00000289981, ENSG00000289368, DCDC2, KIAA0319, ENSG00000282804, CMAHP, SLC17A1, LINC02980, H2AC4, ENSG00000234816, H2BC3, HFE, H1-4,
H2BC5, ENSG00000289117, ENSG00000283064, H3C4, H2AC7, H2BC7, ENSG00000282988, ENSG00000290055, ZNF391, AL021918.3, H2BC16P, H2AC16, ZSCAN12, AL645939.4, HLA-H, ENSG00000230521, HLA-A, ENSG00000227766, POLR1H, POLR1HASP, ENSG00000278773, PPP1R11, TRIM31, NRM, MUCL3,
CCHCR1, AIF1, C6orf47, LY6G5C, DDAH2, LSM2, HSPA1A, HSPA1L, C2, ENSG00000244255, CFB, PPT2, PPT2-EGFL8, LOC100507547, ENSG00000285085, PSMB8-AS1, RNY4P10, SLC39A7, RXRB, VPS52, RPS18, B3GALT4, PFDN6, WDR46, MIR6834,
ENSG00000289100, KIFC1, ZBTB9, ENSG00000274259, UQCC2, LEMD2, SNRPC, ZNF76, DEF6, PPARD, FANCE, RPL10A, MAPK13, ENSG00000204110, MIR4462, BTBD9, KCNK5, TREM1, FOXP4, ENSG00000124593, UBR2, RPL7L1, PEX39, GNMT, KLHDC3,
MEA1, DNPH1, SLC22A7, ABCC10, DLK2, TJAP1, LRRC73, AL157371.1, LINC02537, SCIRT, AL109615.4, RUNX2, ENSG00000271857, TNFRSF21, CD2AP, ENSG00000270761, LOC100505985, LOC128092246, CILK1, ENSG00000231441, KIAA1586, RAB23, ENSG00000218617, ENSG00000289911, AL135905.1,
LMBRD1, SDHAF4, LINC00472, SLC17A5, HMGN3-AS1, CEP162, KRT18P64, ENSG00000271793, ENSG00000111850, AKIRIN2, RRAGD, ENSG00000237027, LYRM2, MANEA, MANEA-DT, UFL1, ENSG00000233797, NDUFAF4, COQ3, PREP, ENSG00000286084, PRDM1, OSTM1, Z95118.2, MICAL1,
ENSG00000286691, LOC105377940, GTF3C6, TUBE1, FAM229B, LINC02518, MARCKS, HS3ST5, FRK, NT5DC1, LOC124901385, TSPYL1, DCBLD1, FAM184A, SMPDL3A, HDDC2, ECHDC1, AL583803.1, SMLR1, VNN3P, LOC128092253, MAP7, MAP3K5, ENSG00000226004, HEBP2,
ENSG00000215878, LOC124900217, LOC102723690, LINC02941, ENSG00000288714, ENSG00000234147, VTA1, NMBR, PEX3, ADAT2, RNA5SP221, PHACTR2, UTRN, AL138916.2, UST, ZC3H12D, PPIL4, RNU6-813P, ESR1, FBXO5, ENSG00000233044, SYNJ2, AL627422.2, LINC02901, SLC22A3,
AL109933.1, LOC112267969, PACRG, PRKN, ENSG00000280057, CCR6, UNC93A, ENSG00000289838, LINC01558, AL606970.1, AL136129.1, AC093627.3, GET4, GPER1, ZFAND2A, ZFAND2A-DT, AC102953.2, PSMG3, PSMG3-AS1, MAD1L1, SNX8, FBXL18, AC006483.2, CYTH3, AC004160.1,
ETV1, TSPAN13, LOC105375170, SNORA63, LINC02889, AC006482.1, HDAC9, TOMM7, ENSG00000286703, SNHG26, MALSU1, TRA2A, CBX3, HNRNPA2B1, SNX10, ENSG00000286478, CPVL, ENSG00000235669, PLEKHA8, NOD1, GGCT, ENSG00000196295, GARS1, FKBP9, NT5C3A,
BBS9, ENSG00000228015, DPY19L1, EEPD1, MATCAP2, ANLN, EPDR1, TRG-AS1, ENSG00000226212, VPS41, UBE2D4, MIR6838, POLM, NUDCD3, NPC1L1, DDX56, TMED4, AC004938.2, H2AZ2-DT, ENSG00000290107, IGFBP1, FIGNL1, ENSG00000290114, DDC, ENSG00000288798,
SEC61G, SEC61G-DT, EGFR-AS1, LANCL2, ERV3-1, KCTD7, ENSG00000284461, ENSG00000289015, TYW1B, SBDSP1, VPS37D, EIF4H, ENSG00000287815, GTF2IRD1, CCL24, ENSG00000290729, ENSG00000289059, GSAP, MAGI2-AS3, DMTF1, DMTF1-AS1, STEAP2, AC002064.2, ENSG00000105793, ENSG00000280440,
CLDN12, ENSG00000273299, AKAP9, AC000065.2, CDK6, VPS50, PON3, ENSG00000290101, PDK4, ARPC1A, ENSG00000284292, LOC105375421, ATP5MF, ATP5MF-PTCD1, ZNF789, GJC3, AC004522.3, LOC105375423, ZSCAN21, COPS6, MCM7, AP4M1, AC073842.1, PMS2P1, ENSG00000272752,
ENSG00000290682, ZCWPW1, MEPCE, PPP1R35, PPP1R35-AS1, NYAP1, AC092849.3, PCOLCE, MOSPD3, TFR2, EPO, MUC12-AS1, AP1S1, PLOD3, ZNHIT1, IFT22, CUX1, FAM185A, AC105052.5, FBXL13, ARMC10, DNAJC2, PSMC2, SRPK2, RINT1,
ATXN7L1, AC004917.1, CCDC71L, DUS4L, DUS4L-BCAP29, PNPLA8, IMMP2L, SAMTOR, FOXP2, LINC01392, CAV2-DT, ENSG00000275359, ENSG00000277583, ST7-OT4, ENSG00000213050, TSPAN12, ING3, FAM3C, GPR37, ENSG00000242588, CALU, FLNC, AHCYL2, STRIP2, AC084864.1,
EXOC4, AC083870.1, TRIM24, TBXAS1, PARP12, KDM7A, KDM7A-DT, NDUFB2, TRBV13, GSTK1, TMEM139, EPHA1, TCAF1, TPK1, ZNF282, ZNF783, ZNF862, ATP6V0E2-AS1, ACTR3C, LRRC61, ENSG00000188707, AC010973.1, AGAP3, GALNT11, KMT2C,
LINC01003, PAXIP1-DT, ENSG00000278998, SHH, ENSG00000225365, ENSG00000279852, ENSG00000291048, ENSG00000248538, MSRA, ENSG00000260093, AC034111.2, MTMR9, AF131216.4, FAM167A, GATA4, TRMT9B, MTUS1, MTUS1-DT, INTS10, ATP6V1B2, DMTN, REEP4, AC105206.1, SLC39A14, PPP3CC,
SORBS3, ENSG00000248235, R3HCC1, LOXL2-AS1, ENSG00000253535, DPYSL2, EPHX2, MIR3622B, MIR3622A, RNU6-1276P, AC025871.2, FZD3, LOC107986935, GTF2E2, ENSG00000247134, POFUT3, AC124067.4, PLPBP, BRF2, RAB11FIP1, ASH2L, RNU6-323P, AC067817.2, ADAM9, TM2D2,
IKBKB, IKBKB-DT, POLB, SLC20A2, MIR4469, POMK, HGSNAT, AC013701.2, RP1, LYN, CHCHD7, PLAG1, CYP7A1, ASPH, MIR4470, GGH, MTFR1, MYBL1, ENSG00000245910, LACTB2, XKR9, ENSG00000285579, UBE2W, ENSG00000258677, ENSG00000286113,
HNF4G, LINC01111, ZFHX4, AC062004.1, LINC01607, LOC124901966, TPD52, ZBTB10, ZFAND1, E2F5, AC011773.1, ENSG00000260493, RMDN1, RIPK2, TMEM64, LOC124906712, PIP4P2, OTUD6B, OTUD6B-AS1, TRIQK, CIBAR1, CIBAR1-DT, PDP1, MIR378D2HG, VIRMA,
VIRMA-DT, CFAP418-AS1, LAPTM4B, NIPAL2, VPS13B, VPS13B-DT, POLR2K, SPAG1, ENSG00000253666, ENSG00000253395, ENSG00000202360, RRM2B, ENSG00000246263, UBR5, LOC101927245, ATP6V1C1, AP003550.1, AC025370.1, SLC25A32, DCAF13, ENSG00000251003, ENSG00000253582, LOC105375713, ENSG00000225885, ENPP2,
ENSG00000272502, HAS2, FAM91A1, LOC105375743, LINC00964, ZNF572, ENSG00000253111, LRATD2, CCAT2, CYRIB, MIR5194, EFR3A, TMEM71, ENSG00000289316, KHDRBS3, AC040914.1, ENSG00000280326, AGO2, ENSG00000280303, PTP4A3, ENSG00000253196, PYCR3, ENSG00000181135, SACK1H, IQANK1,
MIR4664, EXOSC4, AC109322.1, ENSG00000290230, HGH1, HSF1, BOP1, CPSF1, AC233992.3, GPT, C8orf82, ZNF251, C8orf33, KANK1-AS1, SLC1A1, AK3, MIR101-2, AL158147.1, CD274, PDCD1LG2, RIC1, ERMP1, AL354707.1, KDM4C, NFIB,
ENSG00000215237, ENSG00000291185, TTC39B, HAUS6, RPS6, CDKN2A, PLAA, IFT74-AS1, B4GALT1, AQP7, NUDT2, KIF24, SPMIP6, RPP25L, SIGMAR1, IL11RA, ENSG00000288583, CREB3, MIR6853, RECK, AL512604.3, EBLN3P, ZCCHC7, LOC105376034, AL513165.1,
TOMM5, ENSG00000256966, RNA5SP283, LINC01410, AL512625.3, LINC01506, KLF9, CEMIP2, LOC101927234, GNA14, TLE1, TLE1-DT, GKAP1, LOC124900638, AL353743.2, KIF27P2, AL161447.2, CTSL, ENSG00000287750, CKS2, AUH, SPTLC1, CENPP, CARD19, LOC101927993,
PTPDC1, MIR6081, ENSG00000158169, SLC35D2, ZNF510, MIR6854, ZNF189, MRPL50, GRIN3A, NIPSNAP3A, NIPSNAP3B, FKTN, FKTN-AS1, KLF4, ELP1, ABITRAM, ECPAS, DNAJC25, DNAJC25-GNG10, ENSG00000259953, INIP, SNX30, SNX30-DT, PRPF4, ALAD,
POLE3, C9orf43, AMBP, TEX48, DELEC1, TNC, ENSG00000226604, ASTN2-AS1, AL513122.2, ZBTB26, RABGAP1, ENSG00000286718, DENND1A, NEK6, NR6A1, PPP6C, GAPVD1, ANGPTL2, SLC2A8, RPL12, TTC16, PTRH1, SH2D3C, CDK9, MIR3960,
MIR2861, MIR4672, NAIF1, TMSB4XP4, GLE1, ENSG00000234705, PKN3, TBC1D13, ENDOG, LRRC8A, NUP188, DOLK, MIGA2, AL353803.5, USP20, EXOSC2, MED27, SURF4, BRD3, DNLZ, SNAPC4, SEC16A, C9orf163, MIR4673, MIR4674,
TMEM141, ENSG00000272896, LINC02908, MAN1B1-DT, RNF208, TUBB4B, EXD3, NOXA1, ENTPD8, ENSG00000255585, ENSG00000169093, ARSF, MSL3, ENSG00000289959, CLTRN, ENSG00000285602, CA5BP1, TXLNG, EIF2S3, POLA1, GK, ENSG00000231542, DYNLT3, TSPAN7, ENSG00000238123,
BCOR, USP9X, DDX3X, MAOA, MAOB, RP2, RGN, ZNF41, ENSG00000196741, ARAF, ENSG00000289890, ELK1, UXT, UXT-AS1, FTSJ1, RBM3, AC115618.1, WDR13, HDAC6, SLC35A2, PRICKLE3, FAM156A, KANTR, AL591212.1, PFKFB1,
APEX2, VCF2, YIPF6, ENSG00000289038, EFNB1, RHOG2P, OGT, PIN4, RN7SL648P, PBDC1, COX7B, ATP7A, ENSG00000248503, HDX, GLA, HNRNPH2, SERPINA7, RNF128, TBC1D8B, PRPS1, TSC22D3, ENSG00000289870, AMMECR1, ALG13, LINC01285,
PGRMC1, STEEP1, UBE2A, SEPTIN6, LAMP2, C1GALT1C1, LOC105373334, FIRRE, ARHGEF6, NSDHL, CETN2, BCAP31, IDH3G, SSR4, NAA10, IRAK1, MIR718, AC245140.2, LAGE3, SLC10A3, FUNDC2, CMC4, ENSG00000235991, ENSG00000225880, LINC01128,
ENSG00000230021, SAMD11, HES4, AL645608.1, LOC100288175, UBE2J2, DVL1, AL691432.2, SLC35E2B, TMEM52, SKI, AL139246.4, WRAP73, CEP104, DFFB, RPL22, AL031848.2, AL031848.1, ESPN, NOL9, TAS1R1, ZBTB48, THAP3, ENSG00000270330, EIF2S3P1,
SLC2A5, LOC124900441, MIR34AHG, LNCTAM34A, PIK3CD, ENSG00000233268, PIK3CD-AS2, CLSTN1, AL109811.1, ENSG00000253086, ENSG00000238173, FBXO6, RNU5E-4P, PLOD1, RPS16P1, ZBTB17, ENSG00000227959, CPLANE2, FBXO42, AL021920.1, MST1L, ENSG00000290851, ARHGEF10L, KLHDC7A, AKR7L,
AKR7A3, PLA2G2A, PLA2G5, NBPF3, ALPL, C1QA, ENSG00000289692, KDM1A, TEX46, HTR1D, AL109936.2, TCEA3, E2F2, MDS2, IFNLR1, GRHL3, ENSG00000232298, NIPAL3, RCAN3, RUNX3, MIR4425, ZPLD2P, SH3BGRL3, CRYBG2, ENSG00000289554,
NR0B2, GPR3, LOC105376892, FGR, FAM76A, AL020997.5, STX12, AL020997.2, XKR8, AL512288.1, ATP5IF1, ENSG00000290123, SNHG3, ENSG00000232768, FABP3, SERINC2, KPNA6, TXLNA, CCDC28B, MTMR9LP, LCK, AL109945.1, NHSL3, FNDC5, ZNF362,
ZSCAN20, AL121988.1, NCDN, KIAA0319L, C1orf216, AGO1, COL8A2, OSCP1, MIR6732, CDCA8, C1orf122, UTP11, ENSG00000273637, MYCL, PPT1, SMAP2, EXO5, ENSG00000238287, ENSG00000287743, MIR30E, SLFNL1, SCMH1, SCMH1-DT, AC093151.8, GUCA2B,
CCDC30, PPIH, ERMAP, ENSG00000288955, SLC2A1, SLC2A1-DT, EBNA1BP2, CFAP57, MIR6733, C1orf210, AL139289.3, PTPRF, KDM4A, ENSG00000284989, DPH2, DMAP1, ERI3, RNU5F-1, SNORD46, HECTD3, ZSWIM5, TESK2, ENSG00000288208, NASP, ENSG00000289407,
PIK3R3, TSPAN1, FAAH, MKNK1, CYP4A11, CYP4A22, LINC00853, ENSG00000225506, RPL21P24, ATP6V0E1P4, SLC5A9, SLC25A6P3, GAPDHP51, TUT4, ENSG00000235563, DIO1, CYB5R5, FAM151A, DHCR24, AC096536.2, PCSK9, MIR4422HG, PLPP3, C8B, TACSTD2,
JUN, CYP2J2, ANGPTL3, DOCK7, DOCK7-DT, ALG6, RAVER2, AL357078.2, AK4, DYNLT5, DNAI4, ENSG00000289394, ENSG00000235200, RNU6-1031P, DIRAS3, WLS, ST6GALNAC3, PIGK, ENSG00000289212, ZZZ3, USP33, NEXN, DNAJB4, AC103591.3, RNU6-1102P,
ENSG00000233008, TTLL7-IT1, TTLL7, ENSG00000271576, SAMD13, RPF1, LPAR3, MCOLN3, DNAI3, SYDE2, DDAH1, ZNHIT6, SH3GLB1, HS2ST1, SELENOF, LINC01140, LMO4, GBP7, GBP1P1, LRRC8B, LRRC8C, LRRC8C-DT, ENSG00000271949, CDC7, RN7SL653P,
ENSG00000289544, FNBP1L, ARHGAP29, ABCD3, AC118469.2, F3, ENSG00000288736, AC104453.1, SNX7, PALMD, FRRS1, SLC71A1, ENSG00000288826, AC099670.3, AC104506.1, PRMT6, ENSG00000226822, ENSG00000280186, ENSG00000227832, GPSM2, AMIGO1, GNAI3, ENSG00000290117, KCNC4, KCNC4-DT
